# Glomerulosclerosis, Focal Segmental

Organism: Homo sapiens
Source: Harmonizome dataset HuGE Navigator Gene-Phenotype Associations
Set type: phenotype
Association: gene-phenotype associations by automated GWAS curation
Measurement: genetic association by text-mining

Genes (29):
- ACE (angiotensin I converting enzyme)
- ACTN4 (actinin alpha 4)
- AGTR1 (angiotensin II receptor type 1)
- APOE (apolipoprotein E)
- APOL1 (apolipoprotein L1)
- CD2AP (CD2 associated protein)
- CTLA4 (cytotoxic T-lymphocyte associated protein 4)
- CYP11B2 (cytochrome P450 family 11 subfamily B member 2)
- ENPEP (glutamyl aminopeptidase)
- IL10 (interleukin 10)
- IL6 (interleukin 6)
- INF2 (inverted formin 2)
- ITGB3 (integrin subunit beta 3)
- LAMB2 (laminin subunit beta 2)
- MIF (macrophage migration inhibitory factor)
- MMP14 (matrix metallopeptidase 14)
- MTHFR (methylenetetrahydrofolate reductase)
- MYH9 (myosin heavy chain 9)
- NPHS1 (NPHS1 adhesion molecule, nephrin)
- NPHS2 (NPHS2 stomatin family member, podocin)
- PDSS2 (decaprenyl diphosphate synthase subunit 2)
- PLCE1 (phospholipase C epsilon 1)
- PON1 (paraoxonase 1)
- SCGB1A1 (secretoglobin family 1A member 1)
- TGFB1 (transforming growth factor beta 1)
- TNF (tumor necrosis factor)
- TRPC6 (transient receptor potential cation channel subfamily C member 6)
- WT1 (WT1 transcription factor)
- WT1-AS (WT1 antisense RNA)
